# coenzyme A metabolic process

Organism: Candida dubliniensis CD36
Source: Gene Ontology annotations
Aspect: biological process
Evidence codes: IEA electronic annotation

The chemical reactions and pathways involving coenzyme A, 3'-phosphoadenosine-(5')diphospho(4')pantatheine, an acyl carrier in many acylation and acyl-transfer reactions in which the intermediate is a thiol ester.

Genes annotated directly (1):
- HMG1 (hydroxymethylglutaryl-CoA reductase (NADPH)): acts upstream of or within, IEA

Identifier: GO:0015936
Synonyms: CoA metabolism; coenzyme A metabolism
Parent terms: is a nucleoside phosphate metabolic process; is a sulfur compound metabolic process; is a purine-containing compound metabolic process
